Organism: Rattus norvegicus
Source: Rat Genome Database disease ontology annotations
Further genes annotated only to more specific terms: 1031
Evidence codes: IEP expression pattern; IMP mutant phenotype; ISO sequence orthology

Genes annotated directly (48):
- Alox15 (arachidonate 15-lipoxygenase): ISO PMID:15708862
- Ankrd1 (ankyrin repeat domain 1): ISO PMID:15632022
- Arg1 (arginase 1): IEP PMID:12069499
- Calca (calcitonin-related polypeptide alpha): ISO from CTD PMID:18430544
- Cartpt (CART prepropeptide): disease progression, IEP PMID:29115641
- Cxcl1 (C-X-C motif chemokine ligand 1): ISO from CTD PMID:21192278
- Cxcl12 (C-X-C motif chemokine ligand 12): IEP PMID:19327017
- Cxcl2 (C-X-C motif chemokine ligand 2): ISO from CTD PMID:21192278
- Cxcl3 (C-X-C motif chemokine ligand 3): ISO from CTD PMID:21192278
- Dcn (decorin): IEP PMID:19393425
- Egf (epidermal growth factor): IEP PMID:15885173; ISO from CTD PMID:21967610
- Eng (endoglin): disease progression, ISO PMID:23349951
- Fgf2 (fibroblast growth factor 2): IEP PMID:12533868; ISO from CTD PMID:11842932; ISO PMID:16008728 | treatment, ISO PMID:21402405; ISO PMID:23603001
- Gc (vitamin D binding protein): ISO from CTD PMID:17852808 | treatment, IEP PMID:24263389
- Hgf (hepatocyte growth factor): treatment, ISO PMID:16572191
- Hmox1 (heme oxygenase 1): ISO from CTD PMID:12649161
- Hp (haptoglobin): IEP PMID:11521461 | treatment, IEP PMID:24263389
- Icam1 (intercellular adhesion molecule 1): ISO from CTD PMID:21192278
- Igf1 (insulin-like growth factor 1): IEP PMID:21296499; ISO PMID:20713758
- Il10 (interleukin 10): IEP PMID:14715528
- Il1a (interleukin 1 alpha): IEP PMID:18638276
- Il6 (interleukin 6): ISO from CTD PMID:21192278
- Lama3 (laminin subunit alpha 3): ISO from CTD PMID:15541073
- Lamb3 (laminin subunit beta 3): ISO from CTD PMID:15541073
- Lamc2 (laminin subunit gamma 2): ISO from CTD PMID:15541073
- Ltf (lactotransferrin): ISO from CTD PMID:16640825
- Lum (lumican): ISO from CTD PMID:24367547
- Mmp7 (matrix metallopeptidase 7): IEP PMID:9888422
- Mmp8 (matrix metallopeptidase 8): ISO from CTD PMID:11172683
- Mpo (myeloperoxidase): ISO from CTD PMID:21192278
- Oprl1 (opioid related nociceptin receptor 1): IEP PMID:11931711
- Optn (optineurin): IEP PMID:16109995
- Pdgfa (platelet derived growth factor subunit A): IEP PMID:18205704
- Pdgfb (platelet derived growth factor subunit B): IEP PMID:12533868 | treatment, ISO PMID:3280728
- Pdgfrb (platelet derived growth factor receptor beta): IEP PMID:12533868
- Plat (plasminogen activator, tissue type): IEP PMID:25423126
- Pnoc (prepronociceptin): IEP PMID:11931711
- Postn (periostin): IEP PMID:22681660
- Ptpn1 (protein tyrosine phosphatase, non-receptor type 1): treatment, ISO PMID:25395617
- Sparc (secreted protein acidic and cysteine rich): IEP PMID:8245406
- Spp1 (secreted phosphoprotein 1): ISO from CTD PMID:9525990
- Tgfb1 (transforming growth factor, beta 1): IEP PMID:12533868; IMP PMID:17117936
- Tgfb2 (transforming growth factor, beta 2): IEP PMID:18205704; IMP PMID:17117936
- Tgfb3 (transforming growth factor, beta 3): IEP PMID:18205704
- Timp1 (TIMP metallopeptidase inhibitor 1): IEP PMID:16683235
- Timp4 (TIMP metallopeptidase inhibitor 4): IEP PMID:10082471
- Tnf (tumor necrosis factor): ISO from CTD PMID:21192278
- Vegfa (vascular endothelial growth factor A): treatment, ISO PMID:23603001

Disease: Wounds and Injuries
Damage inflicted on the body as the direct or indirect result of an external force, with or without disruption of structural continuity.
Identifier: DOID:9001600
Synonyms: Injuries; Injuries, Wounds; Injury; Injury and Wounds; Research Related Injuries; Research-Related Injury
Parent terms: is a disease
Child terms with annotated genes: Spinal Cord Injuries (292); Radiation Injuries (88); Vascular System Injuries (18); Multiple Trauma (3); Penetrating Wounds (24); Surgical Wound (4); Traumatic Shock (3); Sprains and Strains (4); Asphyxia (25); Heat Stress Disorders (44); Crush Injuries (1); Electric Injuries (5); Thoracic Injuries (338); Cold Injury (6); Barotrauma (3); Bites and Stings (1); Bone Fractures (116); Back Injuries (10); Foreign Bodies (3); Joint Dislocations (56); Tooth Injuries (1); Nerve Injuries (47); limb injury (53); Shoulder Injuries (7); Tympanic Membrane Perforation (5); Birth Injuries (1); Rupture (9); Nervous System Trauma (617); Testicular Injury (6); Nonpenetrating Wounds (28); Frostbite (4); Burns (96); Cartilage Fractures (1); Tendon Injuries (19); Skeletal Muscle Injuries (6); Extravasation of Diagnostic and Therapeutic Materials (7); Hip Injuries (23); Self Mutilation (6)
